2,6-Di-tert-butyl-4-methylphenol CTD 00005548
Homo sapiens, Enrichr library DSigDB

Set type: genes related to a drug: targets, kinase assay hits, perturbation signatures and literature links
Resource: http://tanlab.ucdenver.edu/DSigDB/DSigDBv1.0/

Genes (40):
- ABCA1 (ATP binding cassette subfamily A member 1)
- ACTA2 (actin alpha 2, smooth muscle)
- APOA1 (apolipoprotein A1)
- APOA2 (apolipoprotein A2)
- AR (androgen receptor)
- ATP6V1A (ATPase H+ transporting V1 subunit A)
- CA2 (carbonic anhydrase 2)
- CASP3 (caspase 3)
- CYP1A2 (cytochrome P450 family 1 subfamily A member 2)
- CYP2B6 (cytochrome P450 family 2 subfamily B member 6)
- CYP2C19 (cytochrome P450 family 2 subfamily C member 19)
- CYP2C9 (cytochrome P450 family 2 subfamily C member 9)
- CYP2D6 (cytochrome P450 family 2 subfamily D member 6 (gene/pseudogene))
- CYP3A4 (cytochrome P450 family 3 subfamily A member 4)
- ESR1 (estrogen receptor 1)
- F3 (coagulation factor III, tissue factor)
- HMOX1 (heme oxygenase 1)
- LPA (lipoprotein(a))
- MT-CO2 (mitochondrially encoded cytochrome c oxidase II)
- NR1H2 (nuclear receptor subfamily 1 group H member 2)
- NR1H3 (nuclear receptor subfamily 1 group H member 3)
- NR1I3 (nuclear receptor subfamily 1 group I member 3)
- OGG1 (8-oxoguanine DNA glycosylase)
- PARP1 (poly(ADP-ribose) polymerase 1)
- PGK1 (phosphoglycerate kinase 1)
- PLAT (plasminogen activator, tissue type)
- PON1 (paraoxonase 1)
- PON2 (paraoxonase 2)
- PPARA (peroxisome proliferator activated receptor alpha)
- PPARG (peroxisome proliferator activated receptor gamma)
- PSMC6 (proteasome 26S subunit, ATPase 6)
- RXRA (retinoid X receptor alpha)
- SERPINE1 (serpin family E member 1)
- SOD2 (superoxide dismutase 2)
- TDP1 (tyrosyl-DNA phosphodiesterase 1)
- TFAM (transcription factor A, mitochondrial)
- TFB1M (transcription factor B1, mitochondrial)
- TFB2M (transcription factor B2, mitochondrial)
- TGFB1 (transforming growth factor beta 1)
- TNF (tumor necrosis factor)
